Organism: Nakaseomyces glabratus CBS 138
Source: Gene Ontology annotations
Aspect: molecular function
Evidence codes: IEA electronic annotation

Genes annotated directly (1):
- TPI1: enables, IEA

GO term: triose-phosphate isomerase activity
Catalysis of the reaction: D-glyceraldehyde 3-phosphate = dihydroxyacetone phosphate.
Identifier: GO:0004807
Parent terms: is a intramolecular oxidoreductase activity, interconverting aldoses and ketoses
